Organism: Homo sapiens
Source: Harmonizome dataset Achilles Cell Line Gene Essentiality Profiles
Set type: cell line
Association: gene-cell line associations by sensitivity of cell line to gene knockdown
Measurement: relative cell proliferation

Increased fitness (167):
SUPT5H, MPG, TWNK, SHPRH, GPR27, PAX9, BST2, TNFRSF17, OR1N2, ZNF81, LGI1, BRD2, HEMK1, ATP1A3, SLC9A5, HOXC5, CARD9, ALX4, GPR32, SIAH3, RGS1, MAST4, HLA-DMB, SORCS2, MRPS28,
WDR11, SORCS3, BDH2, TFAP4, NPEPPS, NDN, OIT3, TRPM2, HNRNPL, HESX1, USP6, PLXNC1, YWHAQ, PLAGL1, NDUFA10, ETV1, GIT2, CDC25B, PAWR, SMARCA1, GNAQ, TIPRL, STK32C, BCAT1, HNRNPA3,
HSD17B11, PARP16, ADAM22, H3C1, PPIH, SP2, IFNA17, EMX2, HLA-DQA1, SLC15A4, ARL1, ULBP3, CBX2, RIN2, ST3GAL5, TNFRSF19, MRGPRD, TESK2, ZNF805, FREM1, RGL4, SMS, PCDHB10, RPS6KA1, DCP1A,
KCNH8, ADAMTS3, MAPKBP1, GNGT2, MS4A4A, ZNF623, NLK, RAB19, ZNF333, DDX52, HNRNPA3P1, TRIM27, CCR8, PRAG1, MARK3, ACACA, CRYBB2, RREB1, MEN1, LILRA2, ENPP5, GCM1, NLGN1, LTK, MTFMT,
DNAJC16, ARHGEF15, MT3, ANTXR1, GATAD2A, CCNC, GAK, SNX29, PLXNB1, ACSL6, MYO1A, KRT85, ATP1A4, PNLIPRP1, TRPC3, LOC652119, EPS15L1, DDX50, MYOC, BAAT, TGFB1I1, GFPT2, NQO1, AFF1, CALU,
PDXK, ZNF208, FOXA1, MRPL38, ARG1, POLRMT, SLC9A2, B3GNT2, FCGR2B, SULT2A1, ELP4, RIMS3, KCNH3, PRSS33, ZNF407, FAM131B, PPIE, STX5, LPA, BRI3, MITF, SLC12A3, SLC10A2, GMPR, CTTN,
SHC1, NCAPD2, POLR3B, HMGN2, IMMP2L, CDKN1C, FLT1, PSME1, ATP6V1D, ZNF792, HOXA10, LOC729739, CDK13, RAB1B, ZNF25, LYPLA1, CXCR6

Decreased fitness (210):
GPX3, AKR1A1, SEMA3D, RBP4, PI4KAP2, RBMX, SAMD4B, RACGAP1, AIFM1, PSMF1, RBMXL1, ANTXR2, PI4KAP1, COL8A1, DSTYK, DOCK5, ACOX1, ATRX, FUBP1, RGS11, RHPN2, CPB2, PLSCR1, RIOK1, ERCC6L,
PMPCA, PEX3, PI4KA, GPX6, TLR5, SREBF1, IGF2BP1, NAA10, PDCD4, NDUFC2-KCTD14, PLPPR1, KRAS, UFC1, MC5R, PAK1IP1, GSK3A, SMG6, CTSD, NF1, NONO, ZNF22, IL10, PCCA, CD300C, RHOV,
TMPO, SLC39A5, PPP2R2A, SCAP, NSMCE1, PSMD1, TEX30, CACNA2D3, FBXO21, WDR44, NUDT6, ETFDH, POLR2K, ZNF8, KIF17, EIF2B3, MED4, PSMA4, DMBT1, SLX9, TAS2R14, OGT, PSMD8, PLEKHA5, PAQR4,
ABLIM3, FCGBP, NINJ2, DLG2, SLA2, H3C11, IGF2, ARHGAP24, SLC2A1, RAB34, SLC16A4, PAQR6, LSM7, ADAMTS16, MCM3, LONP1, ACP7, CHD2, TCOF1, TNPO3, ZNF45, TPR, SULT1C4, SF3A1, CD96,
UBE2I, ALX3, STK32A, TUBB, NKX2-2, IK, PSMD3, RPL23AP64, KISS1, CPSF2, FOXC1, ENC1, UBA1, SSX7, MATR3, APOBEC3G, HNMT, PSMA2, ZC3H13, PGP, NOG, FOXB1, CDCA8, NFIB, ACTR3,
PHKG2, CHD8, OXSM, SCUBE3, PMPCB, MCM6, EPRS1, DKC1, EIF2AK3, PSMD12, PSMD4, EEF2, ZNF628, OR5AU1, TXN, ASPH, FGF22, BRAP, TASP1, PSMD5, TXNL4A, PRKCZ, BUB1B, ARHGAP35, SMG1,
CAP1, CD151, C14orf39, PTPRC, TAF10, TOMM40, NUP93, KCNJ6, RNF146, PPP2CA, ZNF197, SOD1, AQP3, ZNF230, NOXA1, GPN3, HTR6, SLC25A33, ALG10B, PRPF38B, UBE2A, SMU1, NPTX2, NUP214, ACTR2,
ZNF217, MAD2L1, MOGAT1, VPS28, ZNF563, TSPOAP1, MAP2K4, SEMA3A, SAE1, HPD, MDFI, SSX2B, OR10A5, PSMC2, NFIC, NR1H4, EIF4A3, SMC1A, ELMO2, CASP6, SLC14A2, DNAJC10, CFLAR, PSMC5, AP2M1,
PSMC6, TOP2A, DR1, PHB1, RAB33A, IDS, DDX3X, SLC28A2, IMPDH2, SPINK4

Gene list: SU8686
Homo sapiens (human) pancreatic adenocarcinoma cell line. The line was developed from a wedge biosy of a liver metastasis of a pancreatic ductal carcinoma. (BRENDA Tissue and Enzyme Source Ontology, BTO_0001904)
